cldn1
Homo sapiens, Harmonizome dataset GeneRIF Biological Term Annotations

claudin 1. Tight junctions represent one mode of cell-to-cell adhesion in epithelial or endothelial cell sheets, forming continuous seals around cells and serving as a physical barrier to prevent solutes and water from passing freely through the paracellular space. These junctions are comprised of sets of continuous networking strands in the outwardly facing cytoplasmic leaflet, with complementary grooves in the inwardly facing extracytoplasmic leaflet. The protein encoded by this gene, a member of the claudin family, is an integral membrane protein and a component of tight junction strands. Loss of function mutations result in neonatal ichthyosis-sclerosing cholangitis syndrome. [provided by RefSeq, Jul 2008] (NCBI Entrez Gene Database, 9076)

Set type: biological term
Association: gene-biological term associations from literature-supported statements describing functions of genes
Measurement: association by literature curation

Genes (20):
ATF3, CD81, CLDN1, CLDN5, CLDN6, CLDND1, CTNNB1, DGAT1, IGF2, IGFBP5, MIR155, MIR29A, MIR29B1, MIR29B2, NKRF, RAP2B, SCARB1, SQLE, TBL1XR1, TP63
